SIGIRR (Homo sapiens): relations recorded in MSigDB transcription factor motif sets

SIGIRR has its expression controlled by ELK1; ETS1; ETS2; SP1; SPZ1; STAT5A; STAT5B; TCF3.